secretion by cell
Mus musculus, miEAA, miRPathDB GO Biological process mature

microRNAs (6):
mmu-miR-3964, mmu-miR-615-5p, mmu-miR-378b, mmu-miR-463-3p, mmu-miR-378a-3p, mmu-miR-151-3p
